Structure: C4 vertebral cartilage condensation
Species: Mus musculus
Database: Alliance of Genome Resources curated wild-type expression
Identifier: EMAPA:19338
Parent terms: is a cervical vertebral cartilage condensation
Aspect: anatomical structure

Genes expressed here (10):
- Bmper (BMP-binding endothelial regulator): (TS20, immunohistochemistry) PMID:20807528
- Chrd (chordin): (TS20, immunohistochemistry) PMID:20807528
- Hoxa4 (homeobox A4): (TS20, RNA in situ) PMID:2576648
- Hoxa5 (homeobox A5): (TS20, RNA in situ) PMID:9603431; (TS20, RNA in situ) PMID:1976088; 1 more
- Hoxb3 (homeobox B3): (TS19, RNA in situ) PMID:8625838
- Hoxb4 (homeobox B4): (TS19, RNA in situ) PMID:8625838
- Hoxb5 (homeobox B5): (TS19, RNA in situ) PMID:8625838
- Hoxd4 (homeobox D4): (TS19, RNA in situ) PMID:8625838; (TS20, RNA in situ) PMID:2898782
- Pax1 (paired box 1): (TS20, RNA in situ) PMID:8625838
- Scube2 (signal peptide, CUB domain, EGF-like 2): (TS20, RNA in situ) PMID:21822616
